MP_ABNORMAL_URINE_MAGNESIUM_LEVEL
Mus musculus, MSigDB 2026.2.Mm, Mammalian Phenotype Ontology

any change in the amount of magnesium in the urine

Exact source: MP:0011434

Members (28):
- Aqp11 (aquaporin 11)
- Bmp2k (BMP2 inducible kinase)
- Clcnkb (chloride channel, voltage-sensitive Kb)
- Cnnm4 (cyclin M4)
- Fam217b (family with sequence similarity 217, member B)
- Grn (granulin)
- Kctd1 (potassium channel tetramerisation domain containing 1)
- Mmut (methylmalonyl-Coenzyme A mutase)
- Mrgpre (MAS-related GPR, member E)
- Mrpl51 (mitochondrial ribosomal protein L51)
- Mtss1 (MTSS I-BAR domain containing 1)
- Myh1 (myosin, heavy polypeptide 1, skeletal muscle, adult)
- Myo1h (myosin 1H)
- Pla2g2d (phospholipase A2, group IID)
- Ptms (parathymosin)
- Rin3 (Ras and Rab interactor 3)
- Rxfp4 (relaxin family peptide receptor 4)
- Slc12a1 (solute carrier family 12, member 1)
- Slc12a3 (solute carrier family 12, member 3)
- Slc2a9 (solute carrier family 2 (facilitated glucose transporter), member 9)
- Slc46a1 (solute carrier family 46, member 1)
- Slc4a11 (solute carrier family 4, sodium bicarbonate transporter-like, member 11)
- Slc5a2 (solute carrier family 5 (sodium/glucose cotransporter), member 2)
- Sprr3 (small proline-rich protein 3)
- Stk39 (serine/threonine kinase 39)
- Tpcn1 (two pore channel 1)
- Trpm7 (transient receptor potential cation channel, subfamily M, member 7)
- Umod (uromodulin)
